Compound: desmopressin
Species: Homo sapiens
Database: Probes & Drugs

Targets (4):
- AVPR1A (arginine vasopressin receptor 1A): agonist; biochemical pActivity 7.7
- AVPR1B (arginine vasopressin receptor 1B): agonist, partial agonist; biochemical pActivity 8.2
- AVPR2 (arginine vasopressin receptor 2): agonist; biochemical pActivity 8.3
- OXTR (oxytocin receptor): agonist; biochemical pActivity 7.6
